GO term: spermatogonial cell division
Species: Sus scrofa
Database: Gene Ontology annotations
Description: The mitotic divisions of the primary spermatogonial cell (a primordial male germ cell) to form secondary spermatogonia (primary spermatocytes).
Identifier: GO:0007284
Synonyms: spermatogonium division
Parent terms: is a cell division; part of spermatogenesis
Aspect: biological process
Evidence codes: IEA electronic annotation

Genes annotated directly (1):
- YTHDF2 (YTH N6-methyladenosine RNA binding protein F2): involved in, IEA
